Curated Gene Ontology annotations of one organism
Evidence codes: IDA direct assay

T=219 icosahedral capsid (cellular component, GO:0039629)
- MCP (Major capsid protein): located in, IDA PMID:15994818

Organism: Phaeocystis pouchetii virus
